# coronary artery disease

Organism: Saccharomyces cerevisiae S288C
Source: Alliance of Genome Resources disease annotations
Evidence codes: IEA electronic annotation

An artery disease that is characterized by plaque building up along the inner walls of the arteries of the heart resulting in a narrowing of the arteries and a reduced blood supply to the cardiac muscles.

Associated genes (39):
- ARE1 (sterol acyltransferase): implicated via orthology, IEA based on SOAT2 (Hsa)
- RAD3 (TFIIH/NER complex ATP-dependent 5'-3' DNA helicase subunit RAD3): implicated via orthology, IEA based on ERCC2 (Hsa)
- EMI2 (putative glucokinase): implicated via orthology, IEA based on GCK (Hsa)
- BUD2 (GTPase-activating protein BUD2): implicated via orthology, IEA based on DAB2IP (Hsa)
- BNI4 (Bni4p): implicated via orthology, IEA based on PHACTR1 (Hsa)
- GTT2 (glutathione transferase GTT2): implicated via orthology, IEA based on GSTT1 (Hsa)
- HMX1 (Hmx1p): implicated via orthology, IEA based on HMOX1 (Hsa)
- PCP1 (rhomboid protease PCP1): implicated via orthology, IEA based on PARL (Hsa)
- BPT1 (ATP-binding cassette bilirubin transporter BPT1): implicated via orthology, IEA based on ABCC6 (Hsa)
- GLK1 (glucokinase): implicated via orthology, IEA based on GCK (Hsa)
- HXK2 (hexokinase 2): implicated via orthology, IEA based on GCK (Hsa)
- LTP1 (tyrosine protein phosphatase LTP1): implicated via orthology, IEA based on ACP1 (Hsa)
- YNR064C (epoxide hydrolase): implicated via orthology, IEA based on EPHX2 (Hsa)
- HXK1 (hexokinase 1): implicated via orthology, IEA based on GCK (Hsa)
- YJL070C (metallo-dependent hydrolase superfamily protein): implicated via orthology, IEA based on AMPD1 (Hsa)
- GLR1 (glutathione-disulfide reductase GLR1): marker via orthology, IEA based on GSR (Hsa)
- HMS1 (Hms1p): marker via orthology, IEA based on SREBF2 (Hsa)
- RAD57 (putative DNA-dependent ATPase RAD57): implicated via orthology, IEA based on XRCC3 (Hsa)
- VVS1 (Vvs1p): marker via orthology, IEA based on SLC2A4 (Hsa)
- HSP60 (chaperone ATPase HSP60): implicated via orthology, IEA based on HSPD1 (Hsa)
- MET13 (methylenetetrahydrofolate reductase (NAD(P)H) MET13): implicated via orthology, IEA based on MTHFR (Hsa)
- NRE1 (sepiapterin reductase family protein): marker via orthology, IEA based on HSD11B1 (Hsa)
- CTS2 (putative chitinase): marker via orthology, IEA based on CHI3L1 (Hsa)
- CYS4 (cystathionine beta-synthase CYS4): implicated via orthology, IEA based on CBS (Hsa)
- MET12 (methylenetetrahydrofolate reductase (NAD(P)H) MET12): implicated via orthology, IEA based on MTHFR (Hsa)
- HMG1 (hydroxymethylglutaryl-CoA reductase (NADPH) HMG1): implicated via orthology, IEA based on HMGCR (Hsa)
- OGG1 (8-oxoguanine glycosylase OGG1): implicated via orthology, IEA based on OGG1 (Hsa)
- AMD1 (AMP deaminase): implicated via orthology, IEA based on AMPD1 (Hsa)
- HMG2 (hydroxymethylglutaryl-CoA reductase (NADPH) HMG2): implicated via orthology, IEA based on HMGCR (Hsa)
- VPS73 (putative sugar transporter): marker via orthology, IEA based on SLC2A4 (Hsa)
- CDC24 (Rho family guanine nucleotide exchange factor CDC24): implicated via orthology, IEA based on KALRN (Hsa)
- IRC24 (sepiapterin reductase family protein IRC24): marker via orthology, IEA based on HSD11B1 (Hsa)
- TYE7 (Tye7p): marker via orthology, IEA based on SREBF1 (Hsa), SREBF2 (Hsa); IEA based on SREBF1 (Hsa) | implicated via orthology, IEA based on SREBF1 (Hsa)
- SOD1 (superoxide dismutase SOD1): marker via orthology, IEA based on SOD1 (Hsa)
- ARE2 (sterol acyltransferase): implicated via orthology, IEA based on SOAT2 (Hsa)
- PTP1 (tyrosine protein phosphatase PTP1): implicated via orthology, IEA based on PTPN1 (Hsa), PTPN22 (Hsa), PTPRD (Hsa)
- PTP3 (tyrosine protein phosphatase PTP3): implicated via orthology, IEA based on PTPRD (Hsa)
- YCF1 (ATP-binding cassette glutathione S-conjugate transporter YCF1): implicated via orthology, IEA based on ABCC6 (Hsa)
- RAD2 (ssDNA endodeoxyribonuclease RAD2): marker via orthology, IEA based on ERCC5 (Hsa)

Further genes annotated to more specific terms (80):
- ABF2 (DNA-binding protein ABF2)
- AIM14 (putative metalloreductase)
- ALD2 (aldehyde dehydrogenase (NAD(+)) ALD2)
- ALD3 (aldehyde dehydrogenase (NAD(+)) ALD3)
- ALD4 (aldehyde dehydrogenase (NADP(+)) ALD4)
- ALD5 (aldehyde dehydrogenase (NAD(P)(+)) ALD5)
- ALD6 (aldehyde dehydrogenase (NADP(+)) ALD6)
- ALT1 (alanine transaminase ALT1)
- ALT2 (alanine transaminase ALT2)
- ARC1 (Arc1p)
- ATG7 (Atg7p)
- ATG8 (ubiquitin-like protein ATG8)
- ATP16 (F1F0 ATP synthase subunit delta)
- CIT1 (citrate (Si)-synthase CIT1)
- CIT2 (citrate (Si)-synthase CIT2)
- CIT3 (citrate (Si)-synthase CIT3)
- CKA1 (casein kinase 2 catalytic subunit CKA1)
- CKA2 (casein kinase 2 catalytic subunit CKA2)
- CKB1 (casein kinase 2 regulatory subunit CKB1)
- CKB2 (casein kinase 2 regulatory subunit CKB2)
- COF1 (cofilin)
- COX2 (cytochrome c oxidase subunit 2)
- CTA1 (catalase A)
- CTT1 (catalase T)
- CYC8 (transcription regulator CYC8)
- FAT1 (long-chain fatty acid transporter FAT1)
- FIS1 (Fis1p)
- FOL2 (GTP cyclohydrolase I)
- FRE5 (putative ferric-chelate reductase)
- FRE8 (putative ferric-chelate reductase)
- FUS3 (mitogen-activated serine/threonine-protein kinase FUS3)
- FZO1 (mitofusin)
- GAT1 (Gat1p)
- GSH1 (glutamate--cysteine ligase)
- GZF3 (Gzf3p)
- HOG1 (mitogen-activated protein kinase HOG1)
- HST1 (histone deacetylase HST1)
- HST2 (histone deacetylase HST2)
- KSS1 (mitogen-activated serine/threonine-protein kinase KSS1)
- LRO1 (phospholipid:diacylglycerol acyltransferase)
- MDH1 (malate dehydrogenase MDH1)
- MDH2 (malate dehydrogenase MDH2)
- MDH3 (malate dehydrogenase MDH3)
- MGM1 (dynamin-related GTPase MGM1)
- MRK1 (putative serine/threonine protein kinase MRK1)
- MYO1 (myosin 1)
- NPL3 (mRNA-binding protein NPL3)
- OLI1 (F0 ATP synthase subunit c)
- PEP4 (proteinase A)
- PLC1 (phosphatidylinositol phospholipase C)
- POR2 (putative porin POR2)
- RAD50 (MRX complex DNA-binding subunit)
- RHO1 (Rho family GTPase RHO1)
- RIM11 (serine/threonine protein kinase RIM11)
- RLM1 (Rlm1p)
- SCH9 (serine/threonine protein kinase SCH9)
- SCL1 (proteasome core particle subunit alpha 1)
- SDH2 (succinate dehydrogenase iron-sulfur protein subunit SDH2)
- SFK1 (Sfk1p)
- SIR2 (NAD-dependent histone deacetylase SIR2)
- SMK1 (mitogen-activated protein kinase SMK1)
- SMP1 (Smp1p)
- SOD2 (superoxide dismutase SOD2)
- STE6 (ATP-binding cassette a-factor transporter STE6)
- TEP1 (putative phosphatidylinositol-3,4,5-trisphosphate 3-phosphatase)
- TFS1 (Tfs1p)
- TOK1 (Tok1p)
- TOR1 (phosphatidylinositol kinase-related protein kinase TOR1)
- TOR2 (phosphatidylinositol kinase-related protein kinase TOR2)
- TRX1 (thioredoxin TRX1)
- TRX2 (thioredoxin TRX2)
- TRX3 (Trx3p)
- VPS1 (dynamin-like GTPase VPS1)
- VPS30 (beclin 1)
- YLR001C (uncharacterized protein)
- YLR179C (uncharacterized protein)
- YPK3 (putative protein kinase YPK3)
- YRB1 (Ran GTPase-binding protein YRB1)
- YVC1 (Yvc1p)
- ZWF1 (glucose-6-phosphate dehydrogenase)

Identifier: DOID:3393
Synonyms: coronary arteriosclerosis; Coronary Artery Diseases; CORONARY ARTERY DISORDER; Coronary Atherosclerosis; Ischemic Heart Disease; myocardial ischemia
Parent terms: is a artery disease; is a arteriosclerosis; is a Coronary Disease
Child terms with annotated genes: coronary stenosis (4); myocardial infarction (90); intermediate coronary syndrome (7)
